Disease: inflammatory bowel disease 1
Species: Rattus norvegicus
Database: Rat Genome Database disease ontology annotations
Description: An inflammatory bowel disease that has material basis in mutations in the NOD2 gene on chromosome 16q12.1.
Identifier: DOID:0110892
Synonyms: IBD1
Parent terms: is a monogenic disease; is a inflammatory bowel disease
Evidence codes: ISO sequence orthology; ISS sequence or structural similarity

Genes annotated directly (4):
- Ercc2 (ERCC excision repair 2, TFIIH core complex helicase subunit): ISO from ClinVar PMID:18510924
- Hspa1l (heat shock protein family A (Hsp70) member 1 like): ISO from ClinVar PMID:28126021
- Nod2 (nucleotide-binding oligomerization domain containing 2): ISO from ClinVar PMID:11385576; ISS from MouseDO
- Prkcq (protein kinase C, theta): ISO from ClinVar PMID:25741868
